Balearica regulorum gibbericeps: curated Gene Ontology annotations
Source: UniProt-GOA
Evidence codes: ISS sequence or structural similarity

DNA binding, bending (molecular function, GO:0008301)
- N312_06463 (HMG box domain-containing protein): enables, ISS
- N312_13677 (High mobility group protein B2): enables, ISS
- N312_01626 (High mobility group protein B3): enables, ISS

DNA-binding transcription factor binding (molecular function, GO:0140297)
- N312_10434 (c-SKI SMAD4-binding domain-containing protein): enables, ISS

G protein-coupled photoreceptor activity (molecular function, GO:0008020)
- N312_00628 (G-protein coupled receptors family 1 profile domain-containing protein): enables, ISS

G protein-coupled receptor activity (molecular function, GO:0004930)
- N312_03256 (G-protein coupled receptors family 1 profile domain-containing protein): enables, ISS

RNA polymerase II cis-regulatory region sequence-specific DNA binding (molecular function, GO:0000978)
- N312_11689 (Nuclear respiratory factor 1 NLS/DNA-binding dimerisation domain-containing protein): enables, ISS

amyloid-beta binding (molecular function, GO:0001540)
- N312_01959 (Transforming growth factor beta): enables, ISS

bubble DNA binding (molecular function, GO:0000405)
- N312_06463: enables, ISS

calcium ion binding (molecular function, GO:0005509)
- N312_07562 (Troponin C, slow skeletal and cardiac muscles): enables, ISS

carbon monoxide binding (molecular function, GO:0070025)
- N312_13689 (Myoglobin): enables, ISS

choline O-acetyltransferase activity (molecular function, GO:0004102)
- N312_13247 (Choline O-acetyltransferase): enables, ISS

four-way junction DNA binding (molecular function, GO:0000400)
- N312_06463: enables, ISS
- N312_13677: enables, ISS
- N312_01626: enables, ISS

glycosaminoglycan binding (molecular function, GO:0005539)
- N312_01594 (ZP domain-containing protein): enables, ISS

nuclear receptor activity (molecular function, GO:0004879)
- N312_13104 (Aryl hydrocarbon receptor): enables, ISS

oxygen binding (molecular function, GO:0019825)
- N312_13689: enables, ISS

peptide hormone binding (molecular function, GO:0017046)
- N312_03256: enables, ISS

protein domain specific binding (molecular function, GO:0019904)
- N312_10434: enables, ISS

protein homodimerization activity (molecular function, GO:0042803)
- N312_11689: enables, ISS
- N312_10434: enables, ISS
- N312_01959: enables, ISS

sequence-specific DNA binding (molecular function, GO:0043565)
- N312_10434: enables, ISS

signaling receptor binding (molecular function, GO:0005102)
- N312_01959: enables, ISS

supercoiled DNA binding (molecular function, GO:0097100)
- N312_06463: enables, ISS

transforming growth factor beta binding (molecular function, GO:0050431)
- N312_06005 (Serine/threonine-protein kinase receptor): enables, ISS
- N312_01594: enables, ISS

transforming growth factor beta receptor activity, type III (molecular function, GO:0070123)
- N312_01594: enables, ISS

transforming growth factor beta receptor binding (molecular function, GO:0005160)
- N312_01959: enables, ISS

transmembrane signaling receptor activity (molecular function, GO:0004888)
- N312_03256: enables, ISS

type I transforming growth factor beta receptor binding (molecular function, GO:0034713)
- N312_06005: enables, ISS

type II transforming growth factor beta receptor binding (molecular function, GO:0005114)
- N312_01959: enables, ISS

type III transforming growth factor beta receptor binding (molecular function, GO:0034714)
- N312_01959: enables, ISS

tyrosine 3-monooxygenase activity (molecular function, GO:0004511)
- N312_08329 (Tyrosine 3-monooxygenase): enables, ISS

DNA geometric change (biological process, GO:0032392)
- N312_06463: involved in, ISS
- N312_13677: involved in, ISS
- N312_01626: involved in, ISS

calcium-mediated signaling (biological process, GO:0019722)
- N312_03256: involved in, ISS

cardiac epithelial to mesenchymal transition (biological process, GO:0060317)
- N312_06005: involved in, ISS
- N312_01594: involved in, ISS
- N312_01959: involved in, ISS

cardiac muscle cell proliferation (biological process, GO:0060038)
- N312_01959: involved in, ISS

cardioblast differentiation (biological process, GO:0010002)
- N312_01959: involved in, ISS

cell activation (biological process, GO:0001775)
- N312_06005: involved in, ISS

cell migration (biological process, GO:0016477)
- N312_01594: involved in, ISS
- N312_01959: involved in, ISS

cell morphogenesis (biological process, GO:0000902)
- N312_01959: involved in, ISS

cell-cell junction organization (biological process, GO:0045216)
- N312_01959: involved in, ISS

cellular response to light stimulus (biological process, GO:0071482)
- N312_00628: involved in, ISS

chondrocyte development (biological process, GO:0002063)
- N312_11746 (receptor protein serine/threonine kinase): involved in, ISS

collagen fibril organization (biological process, GO:0030199)
- N312_01959: involved in, ISS

courtship behavior (biological process, GO:0007619)
- N312_08329: involved in, ISS

defense response to Gram-negative bacterium (biological process, GO:0050829)
- N312_13677: involved in, ISS

defense response to Gram-positive bacterium (biological process, GO:0050830)
- N312_13677: involved in, ISS

embryonic digestive tract development (biological process, GO:0048566)
- N312_01594: involved in, ISS
- N312_01959: involved in, ISS

embryonic organ development (biological process, GO:0048568)
- N312_01594: involved in, ISS

endochondral bone morphogenesis (biological process, GO:0060350)
- N312_11768 (Bone morphogenetic protein receptor type-2): involved in, ISS
- N312_11746: involved in, ISS

endothelial cell activation (biological process, GO:0042118)
- N312_01594: involved in, ISS

epithelial cell differentiation (biological process, GO:0030855)
- N312_01959: acts upstream of, ISS

epithelial to mesenchymal transition (biological process, GO:0001837)
- N312_01594: involved in, ISS
- N312_01959: involved in, ISS

epithelial to mesenchymal transition involved in endocardial cushion formation (biological process, GO:0003198)
- N312_05999 (Ribosome receptor lysine/proline rich domain-containing protein): involved in, ISS

extrinsic apoptotic signaling pathway (biological process, GO:0097191)
- N312_01959: involved in, ISS

eye development (biological process, GO:0001654)
- N312_06005: involved in, ISS
- N312_01594: involved in, ISS
- N312_01959: involved in, ISS

glial cell migration (biological process, GO:0008347)
- N312_01959: involved in, ISS

grooming behavior (biological process, GO:0007625)
- N312_08329: involved in, ISS

heart development (biological process, GO:0007507)
- N312_06005: involved in, ISS
- N312_01594: involved in, ISS
- N312_01959: involved in, ISS

heart morphogenesis (biological process, GO:0003007)
- N312_01594: involved in, ISS
- N312_01959: involved in, ISS

kidney development (biological process, GO:0001822)
- N312_01594: involved in, ISS

liver development (biological process, GO:0001889)
- N312_01594: involved in, ISS

lung development (biological process, GO:0030324)
- N312_06005: involved in, ISS
- N312_01594: involved in, ISS

mRNA stabilization (biological process, GO:0048255)
- N312_02753 (Glucagon / GIP / secretin / VIP family domain-containing protein): involved in, ISS

mesenchymal cell differentiation (biological process, GO:0048762)
- N312_06005: involved in, ISS
- N312_01594: involved in, ISS

mesenchyme migration (biological process, GO:0090131)
- N312_10769 (Actin, aortic smooth muscle): involved in, ISS

muscle cell proliferation (biological process, GO:0033002)
- N312_03465 (Growth/differentiation factor 8): involved in, ISS

negative regulation of DNA-templated transcription (biological process, GO:0045892)
- N312_10434: involved in, ISS

negative regulation of appetite (biological process, GO:0032099)
- N312_06151 (Glucagon / GIP / secretin / VIP family domain-containing protein): involved in, ISS

negative regulation of cell growth (biological process, GO:0030308)
- N312_01959: involved in, ISS

negative regulation of cell population proliferation (biological process, GO:0008285)
- N312_01959: involved in, ISS

negative regulation of cell-cell adhesion (biological process, GO:0022408)
- N312_01594: involved in, ISS

negative regulation of chondrocyte proliferation (biological process, GO:1902731)
- N312_11746: involved in, ISS

negative regulation of epithelial cell proliferation (biological process, GO:0050680)
- N312_01959: involved in, ISS

negative regulation of macrophage cytokine production (biological process, GO:0010936)
- N312_01959: involved in, ISS

negative regulation of myoblast proliferation (biological process, GO:2000818)
- N312_03465: involved in, ISS

negative regulation of satellite cell differentiation (biological process, GO:1902725)
- N312_03661 (Glypican-1): involved in, ISS
- N312_03465: involved in, ISS

negative regulation of skeletal muscle satellite cell proliferation (biological process, GO:1902723)
- N312_03661: involved in, ISS
- N312_03465: involved in, ISS

nervous system development (biological process, GO:0007399)
- N312_01594: involved in, ISS

phototransduction, visible light (biological process, GO:0007603)
- N312_00628: involved in, ISS

positive regulation of DNA-templated transcription (biological process, GO:0045893)
- N312_13104: involved in, ISS

positive regulation of SMAD protein signal transduction (biological process, GO:0060391)
- N312_01959: involved in, ISS

positive regulation of cardioblast differentiation (biological process, GO:0051891)
- N312_01959: involved in, ISS

positive regulation of cartilage development (biological process, GO:0061036)
- N312_11768: involved in, ISS
- N312_11746: involved in, ISS

positive regulation of cell adhesion mediated by integrin (biological process, GO:0033630)
- N312_01959: involved in, ISS

positive regulation of cell migration (biological process, GO:0030335)
- N312_06005: involved in, ISS
- N312_01594: involved in, ISS

positive regulation of cell population proliferation (biological process, GO:0008284)
- N312_01959: involved in, ISS

positive regulation of epithelial cell migration (biological process, GO:0010634)
- N312_01959: involved in, ISS

positive regulation of epithelial to mesenchymal transition (biological process, GO:0010718)
- N312_06005: involved in, ISS
- N312_01959: involved in, ISS

positive regulation of gene expression (biological process, GO:0010628)
- N312_10769: involved in, ISS (has input UniProtKB:E1C3A6)
- N312_01594: involved in, ISS

positive regulation of heart contraction (biological process, GO:0045823)
- N312_01959: involved in, ISS

positive regulation of integrin biosynthetic process (biological process, GO:0045726)
- N312_01959: acts upstream of, ISS

positive regulation of neuron apoptotic process (biological process, GO:0043525)
- N312_01959: involved in, ISS

positive regulation of phosphatidylinositol 3-kinase/protein kinase B signal transduction (biological process, GO:0051897)
- N312_01959: involved in, ISS

positive regulation of protein secretion (biological process, GO:0050714)
- N312_01959: involved in, ISS

positive regulation of skeletal muscle satellite cell differentiation (biological process, GO:1902726)
- N312_03661: involved in, ISS

positive regulation of skeletal muscle satellite cell proliferation (biological process, GO:1902724)
- N312_03661: involved in, ISS

positive regulation of stress-activated MAPK cascade (biological process, GO:0032874)
- N312_01959: involved in, ISS

positive regulation of timing of catagen (biological process, GO:0051795)
- N312_01959: involved in, ISS

prolactin secretion (biological process, GO:0070459)
- N312_02753: involved in, ISS

proteoglycan biosynthetic process (biological process, GO:0030166)
- N312_11768: involved in, ISS
- N312_11746: involved in, ISS

regulation of cell population proliferation (biological process, GO:0042127)
- N312_01959: involved in, ISS

regulation of transforming growth factor beta2 production (biological process, GO:0032909)
- N312_01959: involved in, ISS

response to antibiotic (biological process, GO:0046677)
- N312_13591 (Histidine kinase/HSP90-like ATPase domain-containing protein): involved in, ISS

response to cold (biological process, GO:0009409)
- N312_05699 (Heat shock 70 kDa protein): involved in, ISS
- N312_13591: involved in, ISS
- N312_07164 (60 kDa heat shock protein, mitochondrial): involved in, ISS

response to growth hormone (biological process, GO:0060416)
- N312_13247: involved in, ISS (occurs in cholinergic neuron; occurs in spinal cord)
- N312_08329: involved in, ISS (occurs in brain)

response to heat (biological process, GO:0009408)
- N312_05699: involved in, ISS
- N312_13591: involved in, ISS

response to progesterone (biological process, GO:0032570)
- N312_01959: involved in, ISS

response to wounding (biological process, GO:0009611)
- N312_01959: involved in, ISS

response to xenobiotic stimulus (biological process, GO:0009410)
- N312_13104: involved in, ISS

salivary gland morphogenesis (biological process, GO:0007435)
- N312_01959: involved in, ISS

signal transduction (biological process, GO:0007165)
- N312_01959: involved in, ISS

signaling (biological process, GO:0023052)
- N312_01959: involved in, ISS

social behavior (biological process, GO:0035176)
- N312_08329: involved in, ISS

transforming growth factor beta receptor signaling pathway (biological process, GO:0007179)
- N312_01959: involved in, ISS

vocalization behavior (biological process, GO:0071625)
- N312_08329: involved in, ISS

axon (cellular component, GO:0030424)
- N312_00628: located in, ISS

cell body (cellular component, GO:0044297)
- N312_10769: located in, ISS (part of mesenchymal stem cell)

cell leading edge (cellular component, GO:0031252)
- N312_07838 (Cysteine and glycine-rich protein 1): located in, ISS

cytoplasm (cellular component, GO:0005737)
- N312_13689: located in, ISS (part of pigmented layer of retina; part of outer plexiform layer of retina; part of retinal ganglion cell; part of camera-type eye photoreceptor cell)
- N312_13104: located in, ISS
- N312_10769: located in, ISS (part of mesenchymal stem cell)
- N312_12458 (Aquaporin-5): located in, ISS (part of crypt of Lieberkuhn of jejunum)
- N312_07838: located in, ISS
- N312_13591: located in, ISS
- N312_10894 (Eukaryotic translation initiation factor 2 subunit 1): located in, ISS
- N312_08329: located in, ISS (part of adrenal medulla)

cytoskeleton (cellular component, GO:0005856)
- N312_04640 (Actin, cytoplasmic type 5): located in, ISS

dense body (cellular component, GO:0097433)
- N312_04640: located in, ISS

extracellular matrix (cellular component, GO:0031012)
- N312_01959: located in, ISS

extracellular region (cellular component, GO:0005576)
- N312_03465: located in, ISS
- N312_05999: located in, ISS
- N312_01959: located in, ISS

filopodium (cellular component, GO:0030175)
- N312_10769: located in, ISS (part of mesenchymal stem cell)

focal adhesion (cellular component, GO:0005925)
- N312_07838: located in, ISS
- N312_04640: located in, ISS

lamellipodium (cellular component, GO:0030027)
- N312_10769: located in, ISS (part of mesenchymal stem cell)

membrane (cellular component, GO:0016020)
- N312_06005: located in, ISS
- N312_01594: located in, ISS

nucleus (cellular component, GO:0005634)
- N312_13104: located in, ISS
- N312_13591: located in, ISS
- N312_11689: located in, ISS
- N312_10434: located in, ISS
- N312_10666 (Actin-related protein 6): located in, ISS

perikaryon (cellular component, GO:0043204)
- N312_00628: located in, ISS

perinuclear region of cytoplasm (cellular component, GO:0048471)
- N312_05999: located in, ISS

plasma membrane (cellular component, GO:0005886)
- N312_01594: located in, ISS
- N312_13332 (Protein kinase C alpha type): located in, ISS
- N312_03256: located in, ISS
- N312_04640: located in, ISS

secretory granule (cellular component, GO:0030141)
- N312_05999: located in, ISS

stress fiber (cellular component, GO:0001725)
- N312_07838: located in, ISS

transcription regulator complex (cellular component, GO:0005667)
- N312_10434: part of, ISS
